Organism: Mus musculus
Source: miEAA, NPInter mature

microRNAs (1):
mmu-miR-6240

microRNA set: E130012A19Rik
